Organism: Homo sapiens
Source: Harmonizome dataset GO Biological Process Annotations 2025
Set type: biological process
Association: gene-biological process associations from curated gene annotations
Measurement: association by literature curation

Genes (49):
- ABCC1 (ATP binding cassette subfamily C member 1 (ABCC1 blood group))
- ABCG2 (ATP binding cassette subfamily G member 2 (JR blood group))
- ACER1 (alkaline ceramidase 1)
- B3GNT5 (UDP-GlcNAc:betaGal beta-1,3-N-acetylglucosaminyltransferase 5)
- CERS1 (ceramide synthase 1)
- CERS2 (ceramide synthase 2)
- CERS3 (ceramide synthase 3)
- CERS4 (ceramide synthase 4)
- CERS6 (ceramide synthase 6)
- CSNK1G2 (casein kinase 1 gamma 2)
- DEGS1 (delta 4-desaturase, sphingolipid 1)
- DEGS2 (delta 4-desaturase, sphingolipid 2)
- ELOVL1 (ELOVL fatty acid elongase 1)
- ELOVL2 (ELOVL fatty acid elongase 2)
- ELOVL3 (ELOVL fatty acid elongase 3)
- ELOVL4 (ELOVL fatty acid elongase 4)
- ELOVL5 (ELOVL fatty acid elongase 5)
- ELOVL6 (ELOVL fatty acid elongase 6)
- ELOVL7 (ELOVL fatty acid elongase 7)
- FA2H (fatty acid 2-hydroxylase)
- GBGT1 (globoside alpha-1,3-N-acetylgalactosaminyltransferase 1 (FORS blood group))
- HACD1 (3-hydroxyacyl-CoA dehydratase 1)
- HACD2 (3-hydroxyacyl-CoA dehydratase 2)
- HACD3 (3-hydroxyacyl-CoA dehydratase 3)
- HACD4 (3-hydroxyacyl-CoA dehydratase 4)
- KDSR (3-ketodihydrosphingosine reductase)
- MFSD2B (MFSD2 lysolipid transporter B, sphingolipid)
- ORMDL1 (ORMDL sphingolipid biosynthesis regulator 1)
- ORMDL2 (ORMDL sphingolipid biosynthesis regulator 2)
- ORMDL3 (ORMDL sphingolipid biosynthesis regulator 3)
- PPM1L (protein phosphatase, Mg2+/Mn2+ dependent 1L)
- PRKD1 (protein kinase D1)
- PRKD2 (protein kinase D2)
- PRKD3 (protein kinase D3)
- SCCPDH (saccharopine dehydrogenase (putative))
- SGMS1 (sphingomyelin synthase 1)
- SGMS2 (sphingomyelin synthase 2)
- SPHK1 (sphingosine kinase 1)
- SPHK2 (sphingosine kinase 2)
- SPNS2 (SPNS lysolipid transporter 2, sphingosine-1-phosphate)
- SPTLC1 (serine palmitoyltransferase long chain base subunit 1)
- SPTLC2 (serine palmitoyltransferase long chain base subunit 2)
- SPTLC3 (serine palmitoyltransferase long chain base subunit 3)
- SPTSSA (serine palmitoyltransferase small subunit A)
- SPTSSB (serine palmitoyltransferase small subunit B)
- ST3GAL2 (ST3 beta-galactoside alpha-2,3-sialyltransferase 2)
- ST3GAL4 (ST3 beta-galactoside alpha-2,3-sialyltransferase 4)
- ST3GAL6 (ST3 beta-galactoside alpha-2,3-sialyltransferase 6)
- ST8SIA6 (ST8 alpha-N-acetyl-neuraminide alpha-2,8-sialyltransferase 6)

Set: membrane lipid biosynthetic process
The chemical reactions and pathways resulting in the formation of membrane lipids, any lipid found in or associated with a biological membrane. (Gene Ontology, GO_0046467)
Link: http://amigo.geneontology.org/amigo/term/GO:0046467
